Organism: Homo sapiens
Source: DSigDB
Evidence: ChEMBL activity

Targets (1):
- ALOX15 (arachidonate 15-lipoxygenase): Potency 7943.3 nM

Compound: Citronellol
